GO term: fructose 1,6-bisphosphate 1-phosphatase activity
Species: Gallus gallus
Database: Gene Ontology annotations
Description: Catalysis of the reaction: D-fructose 1,6-bisphosphate + H2O = D-fructose 6-phosphate + phosphate.
Identifier: GO:0042132
Parent terms: is a sugar-phosphatase activity
Aspect: molecular function
Evidence codes: IBA biological aspect of ancestor; IEA electronic annotation

Genes annotated directly (2):
- FBP1 (fructose-bisphosphatase 1): enables, IEA; IBA
- FBP2 (fructose-bisphosphatase 2): enables, IEA; IBA
